Organism: Homo sapiens
Source: Probes & Drugs

Targets (8):
- CSNK1A1 (casein kinase 1 alpha 1): inhibitor; biochemical pActivity 6.53
- CSNK1D (casein kinase 1 delta): inhibitor; biochemical pActivity 7.78
- CSNK1E (casein kinase 1 epsilon): inhibitor; biochemical pActivity 7.33
- MAPK10 (mitogen-activated protein kinase 10): inhibitor; biochemical pActivity 5.78
- MAPK11 (mitogen-activated protein kinase 11): inhibitor; biochemical pActivity 6.03
- MAPK14 (mitogen-activated protein kinase 14): inhibitor; biochemical pActivity 7.5
- MAPKAPK2 (MAPK activated protein kinase 2): inhibitor; biochemical pActivity 7.59
- NQO2 (N-ribosyldihydronicotinamide:quinone dehydrogenase 2): inhibitor; biochemical pActivity 5.95

Compound: SB-249175
